Organism: Homo sapiens
Source: MSigDB 2026.2.Hs, GO biological process

Members (17):
CDK5RAP1 FASTKD2 GTPBP3 HSD17B10 METTL8 MTO1 NSUN4 OSGEPL1 PTCD1 PUS1 RPUSD4 TRIT1 TRMT10C TRMT5 TRMU TRUB2 YRDC

Set: GOBP_MITOCHONDRIAL_RNA_MODIFICATION
mitochondrial RNA modification
Exact source: GO:1900864
